# NR5A1 (nuclear receptor subfamily 5 group A member 1)

Organism: Homo sapiens
Source: ChEA3 tissue library, breast
Content: genes co-expressed with the factor in samples of this tissue

Co-expressed genes (300):
NOBOX SLC60A1 TRIM54 DNAJC5G PDIA2 GALP TMEM278 SAA3P CTSLP4 KRT36 WFDC10A COL9A3 QRICH2 MAGEA9 PRSS38 SIGLEC16 CTCFL ACTN4P2 AC103563.6 NTN5 TMPRSS5 DNAI2 AC006466.5 SPN OR4C10P
CTD-2535P7.1 RP11-77B22.1 GARIN5A CH507-254M2.5 OR1D3P MYLK2 ALG1L8P OR6K2 OR4C13 RAB44 CTD-2535P7.2 CIMAP1D CYP2W1 CES5A RCBTB2P1 SLC38A8 RP11-692C23.1 RP11-579D7.8 RP11-822E23.4 NPAP1P2 AQP8 CLUHP8 COL11A2 IGKV1-37 DUTP7
KRT33B SLC26A9 FSCB DNAH9 KCP CACNG3 SALL1P1 DUSP5P2 FAM181B RP5-884C9.3 WTAPP1 ADGB RGS8 CATIP SNX19P2 IQCF2 CYP4F24P RP11-17M15.2 PRSS41 OR4N1P TMCC2 KCNJ4 CTB-134H23.3 NAIF1 DNAJB8
CH17-333M13.1 CYP2D8P RP13-580B18.1 SCN11A KCNQ2 BEAN1 OR52Y1P AC105339.1 TMEM105 TLX2 LILRA3 AC097374.2 KSR2 RPL7AP25 ZNF215 OR7D4 ZNF461 EIF5AP2 NUTM2B TRIM51CP FAM47C GPR20 IL18RAP SLC9A3P3 TRIM64C
BEND5 VSTM2B VENTXP2 RP4-764D2.1 AC130709.1 RP1-102E24.6 PDZD7 RP11-476I15.5 SNX31 RP11-467J12.3 RP11-342M3.2 MBOAT4 RP11-453N3.1 OPN1LW MC3R MROH3P RP11-506B6.5 KRT19P3 CYMP RP11-632K20.6 OR2A9P TRIM68 KRTAP22-1 OR5BC1P NOC2LP2
GAPDHP53 GU182343.1 LRIT2 RP11-16P20.2 RP4-809F18.1 LMAN1L KRTAP6-3 CACNB1 CTB-164L20.1 OR4G11P COQ5 ARF1P1 RP11-266E8.2 MPTX1 LL0XNC01-37G1.2 FAM166AP1 AL672296.1 PGAM1P12 KRT8P46 RP11-702L6.1 RP11-292K15.2 RPS27P5 RP11-1437A8.7 RP11-23E10.7 RP5-933K21.2
TUBB4BP5 RP11-728L1.1 RP11-810F22.1 REXO1L9P CH507-254M2.4 USP17L3 FAM163B CH17-8C20.4 KNCN RP11-312A15.1 IGHVIV-44-1 RP11-383G10.1 RP11-589C21.1 RP11-598O12.1 OR4F14P LIN28AP1 COLGALT2 RPSAP62 RPL23AP73 RP11-169E6.3 OR5AN2P RP11-882I15.1 ODCP RP11-562I5.1 HOXB2
AC073551.1 DUX4L26 HNRNPA1P17 CTD-2195M15.1 AC006355.3 CYP1D1P RP11-347J14.4 RP11-583F24.6 MTCO2P7 KB-1517D11.2 PGAM4P1 DPRXP7 RP1-278E11.3 PTPN5 CHEK2P4 RP11-93B21.1 SLC25A6P6 DPPA5 NUTM2E RP11-15J23.1 RFC5P1 RP11-349A22.2 RP11-551G24.3 AC023347.2 RP5-1063M23.3
CDCA4P2 WDR82P1 CEP89 PRAMEF28P ZNF734P RP11-177C12.4 RP11-509P12.1 AC080125.1 MTCYBP17 HM13 OR2M4 CICP26 TEKT4 AC138647.1 ATP5MC1P7 ASH2LP1 OCA2 DNAH2 ARHGAP44 RP11-339B21.8 CTD-2356P16.6 IGSF22 TSPAN32 USP49 OR2U1P
HTR7P1 MTATP6P27 CCM2 CTD-3051L14.14 RP11-68E19.1 RIPPLY1 RNF222 OR1R1 DUX4L17 OR4C5 RPSAP11 FAM86C2P XKR4 TFDP3 CABYRP1 IGHV3OR16-7 CABYR RP3-412A9.15 RP11-959F10.4 RP11-299H22.3 WIZP1 ODF1 CCER1 ECM1P1 RP11-119J18.1
RPS19P6 RPS26P30 FAM86B3P OR4K8P MTATP6P9 NACAP5 RP11-364B6.2 VSTM1 KIRREL3 DHX9P1 ACR EIF3KP2 RP5-1068B5.1 ZNF426 RP3-384D21.2 PTGER4P2 FADS6 HLA-DQB3 RPL17P3 PKMP5 CSNK1A1P1 LDHAL6B RP5-926E3.1 USP17L20 UBTFL5
RFX4 FER1L5 RLBP1 SFTPB OR4D8P NFASC RP11-77I22.4 OR4F16 OR4F29 SLC4A3 RPS4XP1 AC005034.2 EDA PGA3 RP11-321E2.11 B9D1 MTCO1P7 LL22NC03-22A12.9 CTA-714B7.4 RP11-322E11.1 LEUTX RP11-270M14.1 NOS2P3 TUBB4AP1 PSD2
